Gene group: Contactins (CNTN)
Species: Homo sapiens
Database: HGNC gene groups
Description: References: PMID:30530999.
Identifier: HGNC group 1909
Parent terms: subgroup of Ig-like cell adhesion molecule family; subgroup of Fibronectin type III domain containing

Members (6):
- CNTN3 (contactin 3)
- CNTN5 (contactin 5)
- CNTN1 (contactin 1)
- CNTN6 (contactin 6)
- CNTN2 (contactin 2)
- CNTN4 (contactin 4)
